GO term: aggresome
Species: Mus musculus
Database: Gene Ontology annotations
Description: An inclusion body formed by dynein-dependent retrograde transport of an aggregated protein on microtubules.
Identifier: GO:0016235
Parent terms: is a inclusion body
Aspect: cellular component
Evidence codes: IBA biological aspect of ancestor; IDA direct assay; IEA electronic annotation; ISO sequence orthology; ISS sequence or structural similarity

Genes annotated directly (8):
- Psap (prosaposin): located in, IDA PMID:20498017
- Psen1 (presenilin 1): located in, ISS; IEA; ISO
- Rnf32 (ring finger protein 32): located in, IEA; ISO PMID:11890671
- Sqstm1 (sequestosome 1): is active in, IBA | located in, IDA PMID:22792322
- Trim37 (tripartite motif-containing 37): is active in, IBA | located in, IEA; ISO
- Trim50 (tripartite motif-containing 50): located in, IDA (part of fibroblast) PMID:22792322
- Ubqln1 (ubiquilin 1): located in, ISS; IEA; ISO
- Ucma (upper zone of growth plate and cartilage matrix associated): located in, IDA PMID:19819238

Genes annotated directly: located in, ISO (23):
Prdm16 Fgr Slc2a3 Hspb7 Clu Pold1 Klhl14 Hoxd3 Prkcq Klf8 Eef2 Tdp2 Dvl2 Hspa1a Xrn2 Rangap1 Stradb Sfmbt2 Hoxc9 Edem1 Card14 Zbtb14 Hspa1b

Genes annotated directly: located in, IEA; ISO (4):
- Prkn (parkin RBR E3 ubiquitin protein ligase)
- Ubd (ubiquitin D)
- Eps15 (EGFR pathway substrate 15)
- Hdac6 (histone deacetylase 6)
